Organism: Danio rerio
Source: Gene Ontology annotations
Aspect: molecular function
Evidence codes: IBA biological aspect of ancestor; IEA electronic annotation; ISS sequence or structural similarity

Genes annotated directly (3):
- naa40 (N-alpha-acetyltransferase 40, NatD catalytic subunit): enables, IEA; ISS; IBA
- naa50 (N-alpha-acetyltransferase 50, NatE catalytic subunit): enables, ISS
- naa60 (N-alpha-acetyltransferase 60, NatF catalytic subunit): enables, ISS

Further genes annotated to more specific terms (3):
- kat5b
- kat8
- meaf6 (MYST/Esa1-associated factor 6)

GO term: histone H4 acetyltransferase activity
Catalysis of the reaction: acetyl-CoA + histone H4 = CoA + acetyl-histone H4.
Identifier: GO:0010485
Synonyms: H4 histone acetylase activity; H4 histone acetyltransferase activity
Parent terms: is a histone acetyltransferase activity
Child terms with annotated genes: histone H4K5 acetyltransferase activity (1); histone H4K8 acetyltransferase activity (1); histone H4K12 acetyltransferase activity (1); histone H4K16 acetyltransferase activity (2)
